# regulation of rDNA heterochromatin formation

Organism: Rattus norvegicus
Source: Gene Ontology annotations
Aspect: biological process
Evidence codes: ISO sequence orthology

Any process that modulates the rate, frequency, or extent of rDNA heterochromatin formation.

Shown not to apply (1):
- Macroh2a1 (macroH2A.1 histone): involved in, ISO

Further genes annotated to more specific terms (2):
- Phf8 (PHD finger protein 8)
- Phf2 (PHD finger protein 2)

Identifier: GO:0061187
Synonyms: regulation of ribosomal DNA heterochromatin assembly
Parent terms: is a regulation of heterochromatin formation
Regulates: regulates rDNA heterochromatin formation
Child terms with annotated genes: negative regulation of rDNA heterochromatin formation (2)
